# cellular response to acetylcholine

Organism: Mus musculus
Source: Gene Ontology annotations
Aspect: biological process
Evidence codes: IMP mutant phenotype

Any process that results in a change in state or activity of a cell (in terms of movement, secretion, enzyme production, gene expression, etc.) as a result of an acetylcholine stimulus.

Genes annotated directly (2):
- Atp2b4 (ATPase, Ca++ transporting, plasma membrane 4): involved in, IMP PMID:16956963
- Rock2 (Rho-associated coiled-coil containing protein kinase 2): involved in, IMP (occurs in aortic endothelial cell) PMID:29353861

Further genes annotated to more specific terms (59):
Itpr1, Cdk5r1, Gna14, Chrm1, Chrna7, Chrnb1, Chrm3, Chrnb4, Lynx1, Lypd1, Ly6g6g, Orai1, Chrm4, Ly6e, Ly6g2, Oprm1, Ly6a, Chrnb2, Ly6f, Plcb1, Trpc1, Rgs10, Rgs8, Crkl, Ly6c2,
Chrm5, Slurp2, Chrna3, Chrna1, Anxa7, Sorbs2, Hrh4, Gnai2, Large1, Stim1, Chrna5, Ly6h, Ly6g6e, Chrnb3, Hrh3, Ly6g6d, Chrna6, Chrna10, Sorbs1, Ache, Gna11, Chrna4, Psca, Chrna9, Chrne,
Ly6c1, Chrng, Prkcb, Ly6i, Ly6g, Chrna2, Chrm2, Chrnd, Gnaq

Identifier: GO:1905145
Parent terms: is a cellular response to nitrogen compound; is a cellular response to oxygen-containing compound; is a response to acetylcholine
Child terms with annotated genes: acetylcholine receptor signaling pathway (59)
